Transcription factor: MSANTD3 (Myb/SANT DNA binding domain containing 3)
Species: Homo sapiens
Database: ChEA3 tissue library, lung
Content: genes co-expressed with the factor in samples of this tissue

Co-expressed genes (300):
VCL, PRDX6, SSX2IP, NUTF2, RAB32, POLR3G, DIMT1, EHD3, MTRF1L, PRTFDC1, ITGB3, RDH11, MMD, CDK2AP1, SPOCD1, PTGS1, KIF2A, ABLIM3, TRAPPC1, DCLRE1A, CRAT, HBQ1, BEND2, LOXL3, MACIR,
UIMC1, PGRMC1, MSANTD3-TMEFF1, GNAZ, VAMP7, ELOVL7, AGBL5, TAX1BP3, CXCR2P1, KIF3C, PLEKHA8P1, NT5M, GLYATL1P2, RP11-142C4.5, GP1BA, DYNLRB1, PIP4P2, RPA1, ZNF271P, YIF1B, PRKAR2B, AC093616.4, TM2D2, RP11-673C5.1, XK,
TXNL4B, RAB4A, RP11-578F21.9, PPBPP2, TMEM185A, RSPH14, EGF, LSM1, OST4, PF4, MPIG6B, RBPMS2, LIMS1, CCDC175, SWI5, RP3-370M22.8, RP11-550F7.1, WDR44, LAMTOR1, MFAP3L, MED12L, AKAP19, ALOX12, RGS18, CMTM5,
MICU1, ANKRD55, ZNF367, TUBB1, RGS10, RP11-1180F24.1, ITGA2B, TNNC2, LYPLAL1, HEMGN, CABP5, SLFN14, RUFY1, GNG11, MTPN, GLYATL1P1, GAS2L1, PTP4A2P2, ITGB3BP, GFI1B, SNCA, AC007906.1, GMPR, P2RY12, TSPAN33,
SMIM3, MORC1, ZNF185, CALM3, NAT8B, METTL21EP, DYTN, SPX, AGPAT1, AP000705.8, INKA1, ABCC4, DAPP1, PVALB, AC006116.27, C12orf75, GP5, RP11-142C4.4, TMCC2, SMOX, TMEM40, CFAP161, MLH3, GP6, RRM2P3,
GLA, XPNPEP1, NFE2, DDX11L2, U47924.6, CPNE5, TBXA2R, SCGB1C2, GRB14, MARCHF2, ENKUR, TRIM58, NCKIPSD, PARVB, LY6G6F, GSTA6P, CLEC1B, RP11-798K23.5, SCGB1C1, GNG8, LAMP5, STMP1, ARMCX6, NT5C3A, FKBP1B,
ATL1, PLAAT1, MPL, UBL4A, ZCCHC17, MAP3K7CL, ACTN1, RGS6, ACRBP, NEXN, MAX, DYNLL1, TTC33, TRBV7-5, PRKAR1B, CCT6A2P, EMC3, HTATSF1P2, GATA1, OR2B6, SELP, CHRNA2, DNM3, AVPR1A, SH3TC2,
AP2S1, PGBD4P1, PF4V1, AQP10, TLK1, TREML1, AL356053.1, KIF28P, PCP2, MIR1199, LRRC8D, OSBP2, ST3GAL3, SCFD2, DDX11L1, GASK1A, MFSD2B, MPP1, SLC35G1, NAP1L1, PANX1, CEP20, CARD19, MTFR1L, ILK,
ANK1, GET1, CTSA, CHD1L, SVIP, CDC14B, TMEM91, DDX11L16, FRMD3, EFHC2, DDX11L9, FKBP1A, HEXIM2, SLC39A3, PPBP, PLA2G12A, TPT1P4, TUBA8, SNN, DMTN, P2RX1, LGALS12, SEPTIN5, OR2W3, CKLF-CMTM1,
ZMYND12, CTC-435M10.3, CAMTA1, GPR137, CDH20, PDCD10, ASAP2, SH3BGRL2, AP1S2, CGRRF1, CAPN11, PXT1, RP11-632K20.2, CAAP1, RSU1, LY6G6D, GUCY1B1, VN1R110P, CDYL, PRIMPOL, THEM5, LIPC, ACCSL, PRUNE1, RNF11,
PTCRA, MCUR1, UBE2E3, NDUFA6, CETP, STON2, GPR55, HYAL3, TBC1D13, TMEM140, SMIM5, JAM3, IKBKG, GLYATL2, GP9, GNB5, RP1-34B20.4, SMS, PSTPIP2, DAMA-236L13.19, MIGA2, LY6G5C, RP11-578C11.2, GTF3C6, GRAP2,
ZFAND1, ACTR10, OR2B2, CLEC2L, MINDY1, H2AC6, AP2M1, CCT6A3P, H1-6, HGD, TMEM106C, EIF2AK1, LY6G6E, CNST, TAL1, E2F6P4, CORO1C, IFI27L1, CTNS, SCLT1, SLC35G2, NPRL3, WHAMMP2, TCTA, TRIM40
